Organism: Homo sapiens
Source: Enrichr library lncHUB lncRNA Co-Expression
Set type: genes whose expression correlates most with the named gene across public RNA-seq samples
Resource: https://amp.pharm.mssm.edu/lnchub/

Genes (100):
- SEC31B (SEC31 homolog B, COPII component)
- RAB44 (RAB44, member RAS oncogene family)
- ARMH1 (armadillo like helical domain containing 1)
- AGO4 (argonaute RISC component 4)
- HNRNPH1 (heterogeneous nuclear ribonucleoprotein H1)
- SPDYE1 (speedy/RINGO cell cycle regulator family member E1)
- CNTRL (centriolin)
- NPIPB3 (nuclear pore complex interacting protein family member B3)
- LRRC37B (leucine rich repeat containing 37B)
- TSPAN32 (tetraspanin 32)
- BTBD18 (BTB domain containing 18)
- SPN (sialophorin)
- ARL17B (ARF like GTPase 17B)
- FLT3 (fms related receptor tyrosine kinase 3)
- CDK6 (cyclin dependent kinase 6)
- GAPT (GRB2 binding adaptor protein, transmembrane)
- CCDC200 (coiled-coil domain containing 200)
- LRRC37A2 (leucine rich repeat containing 37 member A2)
- ARL17A (ARF like GTPase 17A)
- KMT2A (lysine methyltransferase 2A)
- DOCK2 (dedicator of cytokinesis 2)
- FAM186B (family with sequence similarity 186 member B)
- DOCK8 (dedicator of cytokinesis 8)
- P2RY8 (P2Y receptor family member 8)
- ZMYM6 (zinc finger MYM-type containing 6)
- POLG2 (DNA polymerase gamma 2, accessory subunit)
- MYB (MYB proto-oncogene, transcription factor)
- SPDYE6 (speedy/RINGO cell cycle regulator family member E6)
- EBLN2 (endogenous Bornavirus like nucleoprotein 2)
- SPDYE21 (speedy/RINGO cell cycle regulator family member E21)
- LRRC37A (leucine rich repeat containing 37A)
- NCKAP1L (NCK associated protein 1 like)
- GOLGA8R (golgin A8 family member R)
- TSSK3 (testis specific serine kinase 3)
- ZNF660 (zinc finger protein 660)
- ATG16L2 (autophagy related 16 like 2)
- C11orf21 (chromosome 11 open reading frame 21)
- ITGA4 (integrin subunit alpha 4)
- PIKFYVE (phosphoinositide kinase, FYVE-type zinc finger containing)
- ATP8B4 (ATPase phospholipid transporting 8B4 (putative))
- LINGO3 (leucine rich repeat and Ig domain containing 3)
- GOLGA8N (golgin A8 family member N)
- DNAH1 (dynein axonemal heavy chain 1)
- ARID1B (AT-rich interaction domain 1B)
- GOLGA8O (golgin A8 family member O)
- PARVG (parvin gamma)
- KMT2D (lysine methyltransferase 2D)
- MSH5 (mutS homolog 5)
- SLC22A16 (solute carrier family 22 member 16)
- ETV6 (ETS variant transcription factor 6)
- MPHOSPH9 (M-phase phosphoprotein 9)
- ZNF169 (zinc finger protein 169)
- PRSS57 (serine protease 57)
- NPIPB2 (nuclear pore complex interacting protein family member B2)
- TSSK4 (testis specific serine kinase 4)
- CCNL1 (cyclin L1)
- CARD8 (caspase recruitment domain family member 8)
- S100Z (S100 calcium binding protein Z)
- BAHCC1 (BAH domain and coiled-coil containing 1)
- NPIPB5 (nuclear pore complex interacting protein family member B5)
- TUT4 (terminal uridylyl transferase 4)
- ZNF852 (zinc finger protein 852)
- HSH2D (hematopoietic SH2 domain containing)
- RGS18 (regulator of G protein signaling 18)
- RGL4 (ral guanine nucleotide dissociation stimulator like 4)
- SPDYE5 (speedy/RINGO cell cycle regulator family member E5)
- NPIPB6 (nuclear pore complex interacting protein family member B6)
- SETDB2 (SET domain bifurcated histone lysine methyltransferase 2)
- PNISR (PNN interacting serine and arginine rich protein)
- OGT (O-linked N-acetylglucosamine (GlcNAc) transferase)
- GPR174 (G protein-coupled receptor 174)
- GOLGA8H (golgin A8 family member H)
- RSKR (ribosomal protein S6 kinase related)
- RASGRP2 (RAS guanyl releasing protein 2)
- MIS18BP1 (MIS18 binding protein 1)
- ARRDC5 (arrestin domain containing 5)
- GAB3 (GRB2 associated binding protein 3)
- NUTM2G (NUT family member 2G)
- CCDC62 (coiled-coil domain containing 62)
- GOLGA8Q (golgin A8 family member Q)
- NPIPB8 (nuclear pore complex interacting protein family member B8)
- PAN3 (poly(A) specific ribonuclease subunit PAN3)
- SPDYE9 (speedy/RINGO cell cycle regulator family member E9)
- NKTR (natural killer cell triggering receptor)
- ADGRE2 (adhesion G protein-coupled receptor E2)
- MACROH2A1 (macroH2A.1 histone)
- TEC (tec protein tyrosine kinase)
- GOLGA8K (golgin A8 family member K)
- CSF3R (colony stimulating factor 3 receptor)
- TXK (TXK tyrosine kinase)
- TEX52 (testis expressed 52)
- GOLGA8T (golgin A8 family member T)
- ZNF70 (zinc finger protein 70)
- ANKRD28 (ankyrin repeat domain 28)
- CD33 (CD33 molecule)
- NPIPB9 (nuclear pore complex interacting protein family member B9)
- NPIPB4 (nuclear pore complex interacting protein family member B4)
- NFE2 (nuclear factor, erythroid 2)
- SPDYE8 (speedy/RINGO cell cycle regulator family member E8)
- INPP5D (inositol polyphosphate-5-phosphatase D)

Gene list: LINC02728
